Organism: Escherichia coli K-12
Source: Gene Ontology annotations
Aspect: biological process
Evidence codes: EXP inferred from experiment; IBA biological aspect of ancestor; IDA direct assay; IEA electronic annotation; IMP mutant phenotype; ISS sequence or structural similarity

Genes annotated directly (11):
- sapD (putrescine ABC exporter ATP binding protein SapD): acts upstream of or within, EXP PMID:1987159; IMP PMID:1987159
- kdpB (K(+) transporting P-type ATPase subunit KdpB): acts upstream of or within, IMP PMID:7896809; IDA PMID:8499455; IDA PMID:9789555 | involved in, IBA
- kdpA (K(+) transporting P-type ATPase subunit KdpA): acts upstream of or within, IMP PMID:7896809; IDA PMID:8499455; IDA PMID:9789555 | involved in, IBA
- trkG (Na(+)-dependent K(+) transporter TrkG): involved in, EXP PMID:1987159; IMP PMID:7896723; IEA; ISS; 1 more
- kup (K(+):H(+) symporter Kup): acts upstream of or within, IDA PMID:2649491; EXP PMID:4578; IMP PMID:8226635 | involved in, IEA
- kch (K(+) channel Kch): involved in, IBA
- kdpF (K(+) transporting P-type ATPase subunit KdpF): acts upstream of or within, IDA PMID:9789555
- trkA (NAD-binding component of Trk potassium transporters): acts upstream of or within, IMP PMID:1987159 | involved in, IBA
- kdpC (K(+) transporting P-type ATPase subunit KdpC): acts upstream of or within, IMP PMID:7896809; IDA PMID:8499455; IDA PMID:9789555 | involved in, IBA
- trkH (K(+) transporter TrkH): involved in, EXP PMID:1987159; IMP PMID:7896723; IEA; ISS; 1 more
- yjcE (putative transporter YjcE): involved in, IBA

Genes annotated directly: involved in, IEA (7):
chaA cvrA kefB kefC mdfA ydfJ yrbG

Complexes and other annotated entities (3):
- KdpFABC potassium import complex: involved in, IEA
- Glutathione-regulated potassium-efflux system KefB-KefG complex: involved in, IEA
- Glutathione-regulated potassium-efflux system KefC-KefF complex: involved in, IEA

Further genes annotated to more specific terms (1):
- mdtM (multidrug efflux pump/bile salt:H(+) antiporter/Na(+):H(+) antiporter/K(+):H(+) antiporter)

GO term: potassium ion transmembrane transport
A process in which a potassium ion is transported from one side of a membrane to the other.
Identifier: GO:0071805
Synonyms: potassium ion membrane transport
Parent terms: is a potassium ion transport; is a monoatomic cation transmembrane transport
Child terms with annotated genes: potassium ion export across plasma membrane (1); potassium ion import across plasma membrane (1)
